Set: osteoarthritic
Species: Homo sapiens
Database: Harmonizome dataset GeneRIF Biological Term Annotations
Set type: biological term
Association: gene-biological term associations from literature-supported statements describing functions of genes
Measurement: association by literature curation

Genes (100):
ACAN, ADAM12, ADAMTS4, ADAMTS5, ADAMTS8, AKT1, BGN, BIRC5, BSG, CCN2, CCN6, CD151, CD34, CD44, CDKN1A, CHI3L1, CHI3L2, CLU, COL10A1, COL1A1, COL2A1, COL9A1, COMP, CXCL8, DCN,
DKK1, DKK2, ESRRA, FGF23, FRZB, HGF, HIF1A, HMOX1, HRH1, HRH2, IGF1, IGFBP5, IHH, IL10, IL1B, IL6, ITGA5, ITGAV, ITGB5, KERA, LEP, LRP5, LRP6, LUM, MAPK1,
MAPK3, MAZ, MIR140, MIR148A, MIR27A, MMP13, MMP3, MMP7, MMP9, NFKB1, NOS1, NOS2, PCSK6, PLA2G2A, PLOD2, PPARG, PRG4, PRKCA, PRKCZ, PTEN, PTGES, PTGS2, RCOR1, RECK, REST,
RUNX2, S100A8, S100A9, SEMA3A, SERPINE1, SIRT1, SLC23A2, SOST, SOX9, SPP1, TAC1, TERT, TGFB1, TGM2, TIMP1, TIMP2, TIMP4, TLR2, TLR4, TNC, TNF, TNFRSF11B, TNFSF11, VEGFA, VIM
